# Glutathione

Organism: Homo sapiens
Source: Harmonizome dataset CTD Gene-Chemical Interactions
Set type: chemical
Association: gene-chemical associations by manual literature curation
Measurement: association by literature curation

Genes (179):
AKR1B1, CASP9, CYP1B1, ATG5, SOD2, MMP9, MAPK8, SLC7A11, CYP2C9, GSTM2, MGMT, GSTM1, GSTT1, PARP1, FN1, CD86, GLRX, CYCS, FYN, GSTM4, CAT, FAS, ALB, XIAP, ABCC3,
PDK1, JUN, HSD3B1, CCL2, PTMA, DDIT3, AKR7A2, HSPA1B, CNTF, CYP2C8, SP1, GCLC, CYP1A1, TYR, IL13, GAPDH, GSTA2, GSTZ1, CCND1, BCL2L1, PRKN, CYP2C19, NFKBIA, BIRC2, ODC1,
IL6, HGF, SP4, CRYAB, TNFRSF1A, HSPA5, GSS, MYC, GSTP1, TXNRD1, PON3, EPO, SOD1, RFK, PRKCD, RB1, OGDH, STAT3, H2AX, NQO1, BAX, PON1, ABCC6, LCK, ABCC2,
EGFR, SLC3A2, CASP3, CYP3A4, CCL5, TALDO1, LHB, SIRT1, CHUK, SNCA, ADH5, SLCO1B1, GSR, ALAD, CYP1A2, GSTA4, MST1R, CDO1, CBR3, AS3MT, BCL2, BMI1, BNIP3, CYP2J2, GPX1,
EGF, CYP2D6, CYP2B6, IL10, CYP2A6, AGT, UCHL1, GSTM3, MPO, CLDN4, CDKN1A, TNFRSF10B, TGFB1, TP53, PROCR, TRPA1, MTF1, HIF1A, BIRC3, ABCB4, GSTA1, MAPK1, RELA, ABCC1, ICAM1,
IKBKB, MMP2, GSTM5, PRNP, RXRA, NGF, MAPK9, ABCC5, CYP2C18, SQSTM1, XDH, MAPK3, VCAM1, LYN, AIFM1, JAK2, CXCL8, F3, HSD17B1, KEAP1, FSHB, CDC25B, CYP3A5, AKT1, DUSP1,
TNF, ABCC4, NFKB1, IL1B, FGF1, SLC39A2, SLC22A6, UCP2, NOS2, HSPB1, PTGS2, IL4, CFTR, IFNG, PARK7, SP3, HMOX1, CDC25C, CYP2E1, MGST1, GGT1, SLC25A10, CBS, GSTA3, GCLM,
HRAS, STAT1, NFE2L2, AHR

Link: http://ctdbase.org/detail.go?type=chem&acc=D005978
